Organism: Homo sapiens
Source: Harmonizome dataset GlyGen Glycosylated Proteins
Set type: glycan
Association: protein-ligand (chemical) associations curated from protein association studies
Measurement: association by literature curation

Genes (20):
ACE2, ACP3, APOD, C1QA, CLU, CP, EPG5, FN1, HP, HPX, IGHA2, IGHM, KLK3, KNG1, LUM, ORM1, ORM2, PLTP, VTN, VWF

Gene set: G86752LQ
Link: https://glygen.org/glycan/G86752LQ
